thyroid hormone metabolism II (via conjugation and/or degradation)
Homo sapiens, HumanCyc, ConsensusPathDB

Genes (7):
- DIO1 (iodothyronine deiodinase 1)
- SULT1A2 (sulfotransferase family 1A member 2)
- UGT2B10 (UDP glucuronosyltransferase family 2 member B10)
- UGT2B11 (UDP glucuronosyltransferase family 2 member B11)
- SULT1A1 (sulfotransferase family 1A member 1)
- UGT1A8 (UDP glucuronosyltransferase family 1 member A8)
- DIO2 (iodothyronine deiodinase 2)
